regulation of protein catabolic process
Gallus gallus, Gene Ontology annotations

Any process that modulates the frequency, rate or extent of the chemical reactions and pathways resulting in the breakdown of a protein by the destruction of the native, active configuration, with or without the hydrolysis of peptide bonds.

Identifier: GO:0042176
Synonyms: regulation of cellular protein breakdown; regulation of cellular protein catabolic process; regulation of cellular protein catabolism; regulation of cellular protein degradation; regulation of protein breakdown; regulation of protein catabolism
Parent terms: is a regulation of catabolic process; is a regulation of protein metabolic process
Regulates: regulates protein catabolic process
Child terms with annotated genes: regulation of low-density lipoprotein particle receptor catabolic process (3); negative regulation of protein catabolic process (57); positive regulation of protein catabolic process (114); regulation of membrane protein ectodomain proteolysis (13); regulation of proteasomal protein catabolic process (103); regulation of protein catabolic process at presynapse, modulating synaptic transmission (1); regulation of protein catabolic process at postsynapse, modulating synaptic transmission (1); regulation of protein catabolic process in the vacuole (7); regulation of chaperone-mediated autophagy (3); regulation of ubiquitin-dependent protein catabolic process (86)
Aspect: biological process
Evidence codes: IEA electronic annotation

Genes annotated directly: involved in, IEA (14):
- FAF1 (Fas associated factor 1)
- CCDC84 (coiled-coil domain containing 84)
- SNF8 (SNF8, ESCRT-II complex subunit)
- PSMD2 (proteasome 26S subunit, non-ATPase 2)
- PSMD3 (proteasome 26S subunit, non-ATPase 3)
- ODC (ornithine decarboxylase)
- LOC107050229 (glucosylceramidase-like)
- TMEM9 (transmembrane protein 9)
- WDR91 (WD repeat domain 91)
- ZDHHC2 (zinc finger DHHC-type containing 2)
- MDM2 (MDM2 proto-oncogene)
- FURIN (furin, paired basic amino acid cleaving enzyme)
- PSMD1 (proteasome 26S subunit, non-ATPase 1)
- VPS35 (VPS35 retromer complex component)

Further genes annotated to more specific terms (185):
A0A8V0XYT9, ADAM8, ADRA2A, AMER1, AQP11, ASB11, ASB13, ASB5, ASB9, ATG7, ATP13A2, ATXN3, AXIN1, AXIN2, AZIN1, BAG2, BAG5, BCAP29, CAV1, CBFA2T3, CCDC6, CD81, CDC20B, CDK5RAP3, CLU,
COMMD1, CSNK1D, CSNK1E, CSNK2A2, CTSA, CUL4A, DAB2, DAB2IP, DCAF1, DDA1, DDB1, DDRGK1, DET1, DTL, DVL1, ECSCR, EGF, EGFR, EZR, FBXL20, FBXO2, FBXW7, FBXW8, FOXO1, FZR1,
GFAP, GIPC1, GLMN, GLTSCR2, GNA12, GPX1, HERPUD1, HIPK2, HSP90AB1, HSPA5, IGF1, IL10, INFG, KAT2A, KAT2B, KCNE2, KLHL40, L3MBTL1, L3MBTL3, LAPTM5, LATS1, LOC419074, LRP1, LRRK2, MAD2L1,
MAD2L2, MAP1A, MARCHF2, MSN, MTOR, MYLIP, N4BP1, NELL1, NKD1, NOS2, NQO1, NRDC, NSF, NUB1, NUDT15, OAZ1, OAZ2, OGT, OPHN1, OSBPL7, PABIR1, PABIR2, PACSIN3, PAQR3, PARK2,
PARK7, PCSK9, PHF20L1, PLK1, PLK2, PLK3, PPEF1, PRICKLE1, PSEN1, PSMA1, PSMA2, PSMA5, PSMA7, PSMB2, PSMB4, PSMB5, PSMD10, PSMD14, PSME1, PSME3, PSME3IP1, PTEN, PTK2B, PTPN3, RAB7A,
RACK1, RAD23A, RAD23B, RBX1, RCHY1, RDX, RFWD2, RIC1, RILP, RNF139, RNF41, RNFT1, RNFT2, RPL23, RPL5, RPS7, SEC22B, SF3B3, SGSM3, SH3RF2, SIK2, SIRT1, SIRT2, SNX33, SOCS4,
SOCS5, SORL1, STUB1, STYX, TAF9, TIMP2, TIMP3, TIMP4, TLK2, TMEM259, TMF1, TNFAIP3, TNFRSF1B, TRAF7, TRIB1, TSPAN15, TTC36, UBE3A, UBQLN1, UBQLN4, UBXN2A, UFL1, UFSP2, USP13, USP14,
USP19, USP25, USP38, USP5, USP8, VGLL4, WAC, WDR20, XPO1, ZER1
